Transcription factor: ZNF329 (zinc finger protein 329)
Species: Homo sapiens
Database: ChEA3 tissue library, urinary
Content: genes co-expressed with the factor in samples of this tissue

Co-expressed genes (300):
ZNF8, ZNF382, ZNF829, BMPR1A, IRGQ, ZBTB25, LRIG2, ZNF383, ZNF557, MORN3, ZNF713, ZNF70, ZBTB8A, ZNF766, ZNF431, SLC60A2, ZNF549, AGO3, ZNF445, MTPAP, ZNF793, LINC02210, TLCD2, ZNF483, BCAS4,
C17orf75, ZBTB8B, FAM227A, CRX, PSPN, MPV17L, CA5A, BEND2, DZANK1, FAM221A, TYW5, RP11-444E17.6, GABPB2, TSLIG3C, METTL2B, P2RX5-TAX1BP3, TRPC5, IZUMO2, TAF8, ZBTB3, NANOG, DRAXIN, OPA3, HINFP, GFI1B,
TRIM73, MAPKAPK5, CTD-2245F17.3, ZNF891, RPP14, ZNF765, FCAR, AC111200.2, ZNF674, SCAI, TRIM72, SCAND2P, TMEM68, CHST12, ZNF677, COX6B2, SLC35E3, SPRYD4, TSPAN10, RP11-286N22.8, RPS6P20, ZNF716, HEMK1, ADGRD2, PCBD2,
SPATA21, IZUMO1, AC074019.2, RP11-77H9.1, STKLD1, PAAF1, TCEANC, DNAL1, NRDE2, DNAJC5B, GOSR1, RP11-570L14.1, MED28, TMEM192, GPR12, FBXL20, IDO2, GTF2IP11, TRAPPC2, RAD51D, AACS, AL354828.1, CA6, AP006285.1, AP006285.2,
MTO1, AMD1P4, FRRS1L, AC105339.1, SLC36A3, TOR1AIP2, RP5-859M6.1, PBOV1, ZNF844, NOL9, YIPF4, CTRC, AP5S1, SETDB2, BRDT, AL360294.1, GMEB1, OPRD1, HAMP, MSS51, PCDHA10, EXOSC6, ST3GAL2, EFCAB11, AP4S1,
RP11-229P13.2, C5AR2, PRR27, TMEM170A, ART3, IL40, PMCHL1, ATCAY, MTND2P12, COG8, DAPK2, KCNJ14, COX18, EIF3EP2, TMEM67, RPS6KA5, RP11-266I3.1, DRC8, ZNF714, SPATA31C1, RP11-333E13.4, MDM4, CABP4, WDR31, TCEANC2,
ZNF568, RSPH10B2, TSPAN31, GATD1, AP1M1, ANKLE2, ZNF556, RP11-1016B18.1, ESCO1, ZNF606, ZNF850, ZNF20, NLRP12, OR1AB1P, SAR1B, ARHGAP42P5, TTYH1, FLJ42102, ZDHHC24, ZNF639, ORAI2, TBC1D27P, ZNF7, ZNF90P3, SLC25A16,
VENTXP4, PTGES3L, PLA2G2C, ZNF169, RILPL1, MDS2, KIAA1958, ATP6V0A2, PEX26, ZSCAN2, FCRL2, BCL2L14, ZNF268, ZNF548, ZNF726, CACNA1A, RP11-648O15.1, CYB561A3, YWHAQP5, CNBD2, THAP6, STMND1, ZNF789, GPN2, HIF1AN,
DNAAF1, ZNF99, TERB1, SLC19A4P, DUSP28, CNKSR3, C15orf40, MPIG6B, ZNF587, CASP16P, KLHL33, FBXO43, XPNPEP3, DAND5, TMEM239, CTD-3006G17.2, RP13-130D24.1, DNAJC24, BTBD18, C9orf85, FCF1, RBM28, LAT2, ZNF283, AC010287.1,
DNAAF6, PRAM1, HMGB1P8, TNFRSF9, AC009967.3, GEMIN6, RP11-270M14.1, ING5, LRRD1, NBR2, AC005176.2, GTF2IRD2, NCBP3, LA16C-431H6.6, PLCXD1, C3orf62, CSF2RA, TSPYL3, CYP3A43, SLC5A5, SH2D3A, ZNF599, ZNF843, CRIPTO3, TMEM266,
RSPH3, PRR23C, FUT2BP, PSMG4, MPLKIP, CIROZ, ARPIN, NANOGP1, WDR73, TBXA2R, SCO1, ARHGAP42P4, DMBT1L1, ARIH1, RP11-586D19.1, SMG1P7, ZNF136, MTND1P10, LRTOMT, MYOZ3, METTL21A, SPP2, HMGB1P39, PROSER3, TAS2R4,
CBFA2T2, ZNF273, PCDHA9, MRPS17P1, CDHR4, PCSK7, ZNF419, ZNF814, PDCD6IPP2, TRMT10B, PANO1, CCL16, ZNF397, AC083899.1, TLCD3B, AC110926.4, ASB18, RP5-961K14.2, ZNF763, ETF1P2, CD300LG, HERC4, ZNF26, A1BG, FAM177A1
